Organism: Escherichia coli K-12
Source: Gene Ontology annotations
Aspect: molecular function
Evidence codes: IBA biological aspect of ancestor; IDA direct assay; IEA electronic annotation

Genes annotated directly (1):
- ribD: enables, IDA PMID:18500821; IDA PMID:9068650; IEA; IBA

GO term: diaminohydroxyphosphoribosylaminopyrimidine deaminase activity
Catalysis of the reaction: 2,5-diamino-6-hydroxy-4-(5-phosphoribosylamino)-pyrimidine + H2O + H+ = 5-amino-6-(5-phosphoribosylamino)uracil + NH4.
Identifier: GO:0008835
Synonyms: 2,5-diamino-6-(ribosylamino)-4(3H)-pyrimidinone 5'-phosphate deaminase activity
Parent terms: is a hydrolase activity, acting on carbon-nitrogen (but not peptide) bonds, in cyclic amidines; is a deaminase activity
